Organism: Homo sapiens
Source: MSigDB 2026.2.Hs, GO biological process

Members (14):
- BEX4 (brain expressed X-linked 4)
- DR1 (down-regulator of transcription 1)
- EP300 (EP300 lysine acetyltransferase)
- FRY (FRY microtubule binding protein)
- KAT14 (lysine acetyltransferase 14)
- KAT2A (lysine acetyltransferase 2A)
- MBIP (MAP3K12 binding inhibitory protein 1)
- SGF29 (SAGA complex associated factor 29)
- TADA2A (transcriptional adaptor 2A)
- TADA3 (transcriptional adaptor 3)
- TPPP (tubulin polymerization promoting protein)
- WDR5 (WD repeat domain 5)
- YEATS2 (YEATS domain containing 2)
- ZZZ3 (zinc finger ZZ-type containing 3)

Gene set: GOBP_REGULATION_OF_TUBULIN_DEACETYLATION
regulation of tubulin deacetylation
Exact source: GO:0090043
